iron ion transport
Homo sapiens, Harmonizome dataset GO Biological Process Annotations 2025

The directed movement of iron (Fe) ions into, out of or within a cell, or between cells, by means of some agent such as a transporter or pore. (Gene Ontology, GO_0006826)

Link: http://amigo.geneontology.org/amigo/term/GO:0006826
Set type: biological process
Association: gene-biological process associations from curated gene annotations
Measurement: association by literature curation

Genes (21):
MCOLN1, TF, SCARA5, REP15, ARHGAP1, TTYH1, MELTF, TFRC, FTH1, ABCB7, SLC11A2, SLC41A2, TFR2, LTF, LMTK2, RAB43, SLC40A1, DNM2, SLC39A14, CLTC, SLC11A1
